Organism: Drosophila melanogaster
Source: Alliance of Genome Resources disease annotations
Evidence codes: IEA electronic annotation

Associated genes (16):
- Mgstl (Microsomal glutathione S-transferase-like): marker via orthology, IEA based on Ptges (Rno)
- Atg6 (Autophagy-related 6): marker via orthology, IEA based on BECN1 (Hsa); IEA based on Becn1 (Rno)
- FoxP (Forkhead box P): implicated via orthology, IEA based on FOXP1 (Hsa)
- smo (smoothened): implicated via orthology, IEA based on Smo (Rno)
- CG33178 (uncharacterized protein): marker via orthology, IEA based on Ptges (Rno)
- Hr96 (Hormone receptor-like in 96): implicated via orthology, IEA based on VDR (Hsa)
- cad (caudal): marker via orthology, IEA based on CDX2 (Hsa)
- CG12129 (uncharacterized protein): implicated via orthology, IEA based on ASCC1 (Hsa)
- CG33177 (uncharacterized protein): marker via orthology, IEA based on Ptges (Rno)
- pnr (pannier): marker via orthology, IEA based on GATA6 (Hsa)
- Hml (Hemolectin): marker via orthology, IEA based on MUC2 (Hsa)
- GlcAT-I (Glucuronyltransferase I): implicated via orthology, IEA based on B3GAT2 (Hsa)
- Gpxl (Glutathione peroxidase-like): implicated via orthology, IEA based on GPX3 (Hsa)
- dpp (decapentaplegic): marker via orthology, IEA based on BMP4 (Hsa), Bmp4 (Rno)
- GlcAT-P (Glucuronyltransferase P): implicated via orthology, IEA based on B3GAT2 (Hsa)
- vtd (verthandi): implicated via orthology, IEA based on RAD21 (Hsa)

Disease: Barrett's esophagus
An esophageal disease characterized by a change of normal esophageal squamous epithelium to a columnar and intestinal-type epithelium.
Identifier: DOID:9206
Synonyms: Barrett's esophagus with esophagitis; Barrett's oesophagus; Barrett's Syndrome; Barrett's ulcer of esophagus; Barrett epithelium; Barrett esophagus
Parent terms: is a esophageal disease; is a Digestive System Abnormalities
